Organism: Homo sapiens
Source: ChEA3 tissue library, fibroblast
Content: genes co-expressed with the factor in samples of this tissue

Co-expressed genes (300):
SKOR2, CXXC4, SP8, NKD2, HOXC12, DLX5, REPS2, FZD10, LDLRAD4, TSPAN7, STUM, ZIC5, BMP8B, ZFHX3, LHFPL3, HS3ST4, RP1-142F18.2, MMP13, GAPDHP52, THAP12P6, ENPP7, DUSP8P2, IL13, KLK12, RP11-159K7.1,
RP11-1223D19.5, RP11-290L1.6, REXO1L8P, ACTR3BP6, OR4G11P, FGFBP2, PLEKHG7, OR52E3P, LLNLF-136C3.1, RP5-837O21.2, MTND4P20, PROP1, GPR45, GSTA10P, SLC25A6P1, AC019178.3, VN1R87P, RP11-191L9.5, AC008694.3, RFX6, TNRC18P3, R3HDM2P2, POU4F2, GIMAP4, DUX4L9,
SPATA31D1, AC060834.2, TMEM252, PRAMEF33, RS1, CD300E, GSG1L, TGM6, EGR3, TRAF6P1, NLRP4, SLC22A7, RP11-417L14.1, FIGNL2, CCDC179, CLEC6A, RP11-333A23.2, MED15P6, MEIOSIN, U40455.1, DPPA5, HAO2, FOXB2, OR7E37P, BARX1,
GABRA1, FAM197Y8, COL10A1, NRG2, PNCK, SLC16A11, MYO16, NF1P7, SLC6A10P, TEX101, HSPA7, DUSP8P1, C1orf87, TGFB3, UCP3, KDM6B, TMCO5B, PDZRN4, C11orf96, GUCY1A1, KIAA1217, CLEC12B, NR1H4, TUBAL3, RASD1,
SEZ6L, OR5BE1P, C2, RP11-15K19.2, SACK1B, TNFSF11, XIRP1, OR2I1, PKNOX2, RP11-885B4.2, VSIG8, WDR87, CYP1D1P, GOLM1, AC096553.5, AC006445.1, UBD, SPON1, MAFA, RP11-629O1.3, IGLV1-62, OLFML2B, PMEPA1, RP11-51L5.4, CASKP1,
C1QC, IRF8, RNF144A, CHST15, TNN, ACNATP, RP11-744J10.2, SIGLEC20P, TRBV6-9, RP4-666O22.3, KRTAP4-16, AC144838.2, AC006499.5, RP11-154D9.1, RP11-407P15.2, VN1R38P, RPL23AP35, SH2D7, PCDH8P1, RPS27AP14, RP11-777B9.5, ENPP7P9, RBBP8P1, AFF2, BOD1P2,
CH17-224D4.2, RP11-350E12.5, LL22NC03-30E12.13, FOXI2, SNX18P12, UPP2, TAS2R38, OR5M10, HCK, FMO1, DUX4, PRM2, NELL1, PRODH2, AC026369.1, LHX8, PAH, ISM1, RPL7P40, IGKV1D-42, COL6A5, IGLC1, ARHGAP30, PER1, UBE2QL1,
RP11-432M8.7, NR4A3, CHRD, IGHVII-46-1, CH17-224D4.1, XXBAC-BPG181B23.6, CSRNP1, RPS14P7, AC010184.1, AL031601.5, LST1, ATP13A4, SLAMF8, DISP2, PHACTR3, SALL4P5, NOXRED1, RP11-505O17.1, ATF3, JUN, SUCLG2P4, RP4-791K14.2, PLCL1, MMP7, PFKFB3,
GABRA3, HSPA6, FOSB, PURG, RP11-215H18.5, EXOC3L4, ANKRD34A, IGHV1-12, CXCL13, STARP1, LCN1P1, AC233755.1, BSN, UCN3, MMP11, AC245015.1, SACK1H, NTNG2, SDK1, GSC, GAD2, EPHA6, NOD2, SAPCD2P1, NFATC2,
SPDYE7P, DPEP3, DTX1, LAMP5, IFNL3P1, GARIN1B, DEFA9P, OR10U1P, LEF1, DLL1, EPHA3, RUNX2, GS1-69O6.1, PNRC1, RP11-769N21.2, STAR, IGHV5-51, HLA-V, SETP22, CCR1, C1QTNF6, AKAP13, LL22NC03-22A12.12, SLC1A3, POU3F2,
AC112198.1, GGT5, RLIMP2, FMOD, CD74, RP11-294C11.8, KLRK1, RP11-54D18.2, SP6, HTRA3, PTPRE, IGHV4-34, IGLV3-25, FASLG, NOVA2, SERPING1, TSPAN11, CTNND2, RP11-578F21.4, AC096664.1, PDPN, CPXM1, OR4H6P, OR7E148P, GDF7,
DLX3, EPYC, PTGDR, ENPEP, GBP5, ENPP7P13, UNC5C, NAA11, C4A, OR6T1, ANKRD20A9P, PROCA1, IGKV1D-16, HEY2, ASPN, RP13-608F4.5, TYMP, PLEKHG1, ADAMTS18, PLXDC2, PCDH19, C4B_2, SNRPCP18, RP11-329N22.2, TDO2

Transcription factor: POU3F3 (POU class 3 homeobox 3)
